Organism: Homo sapiens
Source: Enrichr library lncHUB lncRNA Co-Expression
Set type: genes whose expression correlates most with the named gene across public RNA-seq samples
Resource: https://amp.pharm.mssm.edu/lnchub/

Genes (100):
STEAP2, ZNF226, ABCC4, MESP1, ZNF615, ZNF235, ZNF570, ZNF829, ZFP14, ZNF583, KLK3, ZNF302, ZNF614, ZNF420, RNF41, ZNF610, ZNF382, TRIM36, TRPM8, SEC22C, KLK4, ZNF501, RWDD2A, ZNF677, ZNF569,
ZNF181, NDRG3, ZNF680, ZNF773, ZSCAN12, CHRM1, ZNF112, TRNT1, PGM3, C2orf76, ZNF813, ZNF613, ZNF527, SLC45A3, ZNF461, CAMKK2, PHOSPHO2, TRDMT1, ZNF429, H2BC21, PPP5D1P, PIGH, ZNF582, ASTN2, DPY19L3,
VN1R1, PPP3CA, ZNF568, ZNF546, SMIM7, SLC30A4, GARNL3, ZNF599, ZNF350, HOXB13, ZNF708, ZNF790, ZNF285, ZNF227, CPNE4, TIGD7, ZNF559-ZNF177, ZFP82, ZNF30, RAB2B, ZNF529, ZNF793, ZNF233, ZBTB10, ZNF345,
ZFP28, EXTL2, ZNF419, ZNF649, RDH11, ZNF566, ZNF880, ZNF772, ZNF606, ZNF567, PCNX4, ZNF780B, DHRS7, ZNF571, ZNF260, CAB39L, ADPRM, ZNF585A, NKX3-1, TXNDC16, FOLH1, MTHFD2L, ZNF667, ZFP30, ZNF383

Set: LINC00662
